Organism: Homo sapiens
Source: Enrichr library lncHUB lncRNA Co-Expression
Set type: genes whose expression correlates most with the named gene across public RNA-seq samples
Resource: https://amp.pharm.mssm.edu/lnchub/

Genes (100):
- ANKRD16 (ankyrin repeat domain 16)
- HGS (hepatocyte growth factor-regulated tyrosine kinase substrate)
- TMEM201 (transmembrane protein 201)
- MARS2 (methionyl-tRNA synthetase 2, mitochondrial)
- MROH8 (maestro heat like repeat family member 8)
- MASTL (microtubule associated serine/threonine kinase like)
- ZBTB45 (zinc finger and BTB domain containing 45)
- MYBBP1A (MYB binding protein 1a)
- CLPTM1 (CLPTM1 regulator of GABA type A receptor forward trafficking)
- IGSF8 (immunoglobulin superfamily member 8)
- TWNK (twinkle mtDNA helicase)
- RPP38 (ribonuclease P/MRP subunit p38)
- POLR1A (RNA polymerase I subunit A)
- COPG1 (coat protein complex I subunit gamma 1)
- BACE2 (beta-secretase 2)
- HSPA14 (heat shock protein family A (Hsp70) member 14)
- RANBP10 (RAN binding protein 10)
- MTPAP (mitochondrial poly(A) polymerase)
- SAMM50 (SAMM50 sorting and assembly machinery component)
- RAB38 (RAB38, member RAS oncogene family)
- PMEL (premelanosome protein)
- DNAAF5 (dynein axonemal assembly factor 5)
- YME1L1 (YME1 like 1 ATPase)
- PSEN2 (presenilin 2)
- CDK2 (cyclin dependent kinase 2)
- SND1 (staphylococcal nuclease and tudor domain containing 1)
- PARS2 (prolyl-tRNA synthetase 2, mitochondrial)
- SUV39H2 (SUV39H2 histone lysine methyltransferase)
- GDI2 (GDP dissociation inhibitor 2)
- DARS2 (aspartyl-tRNA synthetase 2, mitochondrial)
- GLMP (glycosylated lysosomal membrane protein)
- ARHGDIA (Rho GDP dissociation inhibitor alpha)
- VPS33B (VPS33B late endosome and lysosome associated)
- CABLES1 (Cdk5 and Abl enzyme substrate 1)
- PDCD11 (programmed cell death 11)
- GTPBP4 (GTP binding protein 4)
- KCNAB2 (potassium voltage-gated channel subfamily A regulatory beta subunit 2)
- STAM (signal transducing adaptor molecule)
- SOX10 (SRY-box transcription factor 10)
- TBC1D16 (TBC1 domain family member 16)
- OCA2 (OCA2 melanosomal transmembrane protein)
- AUNIP (aurora kinase A and ninein interacting protein)
- LARP4B (La ribonucleoprotein 4B)
- NT5C1B-RDH14 (NT5C1B-RDH14 readthrough)
- STIP1 (stress induced phosphoprotein 1)
- MLANA (melan-A)
- RPTOR (regulatory associated protein of MTOR complex 1)
- INCENP (inner centromere protein)
- TIMM23B (translocase of inner mitochondrial membrane 23 homolog B)
- TGFBRAP1 (transforming growth factor beta receptor associated protein 1)
- MFSD12 (major facilitator superfamily domain containing 12)
- NOP14 (NOP14 nucleolar protein)
- SLC45A2 (solute carrier family 45 member 2)
- KIN (Kin17 DNA and RNA binding protein)
- SCAMP3 (secretory carrier membrane protein 3)
- SLC4A2 (solute carrier family 4 member 2)
- TSPAN10 (tetraspanin 10)
- DPAGT1 (dolichyl-phosphate N-acetylglucosaminephosphotransferase 1)
- ANKRD52 (ankyrin repeat domain 52)
- ATP5F1C (ATP synthase F1 subunit gamma)
- ZC3H3 (zinc finger CCCH-type containing 3)
- WDR37 (WD repeat domain 37)
- ZNF749 (zinc finger protein 749)
- PITRM1 (pitrilysin metallopeptidase 1)
- IPO4 (importin 4)
- CLCN7 (Cl-/H+ antiporter 7)
- MDH2 (malate dehydrogenase 2)
- C10orf90 (chromosome 10 open reading frame 90)
- GPR143 (G protein-coupled receptor 143)
- DBNDD1 (dysbindin domain containing 1)
- MMS19 (MMS19 cytosolic iron-sulfur assembly component)
- MED12 (mediator complex subunit 12)
- CLUH (CLUH binding protein of NUMT mRNA)
- FBH1 (F-box DNA helicase 1)
- F8A2 (coagulation factor VIII associated 2)
- RPAP1 (RNA polymerase II associated protein 1)
- GYS1 (glycogen synthase 1)
- NOA1 (nitric oxide associated 1)
- ZSCAN22 (zinc finger and SCAN domain containing 22)
- PRICKLE3 (prickle planar cell polarity protein 3)
- ATG2A (autophagy related 2A)
- ENTREP3 (endosomal transmembrane epsin interactor 3)
- TEX22 (testis expressed 22)
- CDC123 (cell division cycle 123)
- MNT (MAX network transcriptional repressor)
- ABCD1 (ATP binding cassette subfamily D member 1)
- USP6NL (USP6 N-terminal like)
- MAP3K11 (mitogen-activated protein kinase kinase kinase 11)
- CXorf58 (chromosome X open reading frame 58)
- AP5B1 (adaptor related protein complex 5 subunit beta 1)
- ZNF526 (zinc finger protein 526)
- ZNF777 (zinc finger protein 777)
- CEP104 (centrosomal protein 104)
- UBAP2L (ubiquitin associated protein 2 like)
- HSF1 (heat shock transcription factor 1)
- PTPN23 (protein tyrosine phosphatase non-receptor type 23)
- TEKTIP1 (tektin bundle interacting protein 1)
- CS (citrate synthase)
- RNF123 (ring finger protein 123)
- MITF (melanocyte inducing transcription factor)

Set: PITRM1-AS1
